# Ventricular Arrhythmia

Organism: Homo sapiens
Source: Enrichr library GeDiPNet 2023
Set type: genes associated with a disease
Resource: http://gedipnet.bicnirrh.res.in/

Genes (21):
CACNA1C, CAV3, CDH23, DSC2, DSP, DTNA, GYG1, JUP, KCNQ1, LMNA, PKP2, PLN, POLG, POLG2, RRM2B, RYR2, SLC25A4, TGFB3, TTN, TTN-AS1, TWNK
